Pathway: Wax biosynthesis
Species: Rattus norvegicus
Database: Reactome, Enrichment Map gene sets
Identifier: R-RNO-9640463.1
Note: members projected from human orthologs

Genes (4):
- Awat1 (acyl-CoA wax alcohol acyltransferase 1)
- Awat2 (acyl-CoA wax alcohol acyltransferase 2)
- Far1 (fatty acyl CoA reductase 1)
- Far2 (fatty acyl CoA reductase 2)
